Phenotype: developmental process involved in reproduction
Species: Danio rerio
Database: ZFIN single-gene phenotypes, by affected structure or process
Description: A developmental process in which a progressive change in the state of some part of an organism, germline or somatic, specifically contributes to its ability to form offspring.
Identifier: GO:0003006
Parent terms: is a reproductive process; is a developmental process
Child terms with annotated genes: ovarian follicle atresia (1); oocyte growth (1); oocyte maturation (15); germ cell development (30); spermatogenesis (22); egg chorion assembly (2); oocyte construction (3); oocyte axis specification (2); sex determination (46); sex differentiation (41); oocyte differentiation (20); development of animal secondary sexual characteristics (2); development of primary sexual characteristics (39); chorion micropyle formation (2); spermatid differentiation (2); oocyte morphogenesis (1); reproductive structure development (38)
Aspect: biological process

Genes whose perturbation gives this phenotype (2):
- amh (anti-Mullerian hormone): (process quality) amh<ihb398/ihb398> (AB) ZDB-PUB-170913-7; (process quality) amh<ihb397/ihb397> (AB) ZDB-PUB-170913-7
- inha (inhibin subunit alpha): (premature) inha<umo19/umo19> (AB) ZDB-PUB-201015-9

Further genes annotated to more specific terms (107):
adad1 ankle2 ar birc5b blm bmp15 bmpr1bb bmpr2b brca2 brip1 buc cdk21 cyp11a1.2 cyp11c1 cyp17a1 cyp17a2 cyp19a1a dazl ddx4 ddx5 dmrt1 dnd1 e2f5 egfra epg5
ercc4 esr1 esr2a esr2b fanca fancb fancc fancd2 fance fancf fancg fanci fancl fancm fdx1b figla foxl2l foxp3a fshb fshr gdf9 gh1 gsdf henmt1 hsf5
igf3 imo kdm2aa kif5ba lamc1 larp6a lepr lhb macf1a meioc mettl3 mlh1 myoc nanos2 nanos3 nedd8 nr0b1 palb2 parn pex2 pgr pgrmc1 pgrmc2 pitx2 polg
prmt5 rad51 rad51c rbm46 slx4 smad2 sox3 star sycp1 sycp2 tert ube2t unm_t30369 unm_t30421 unm_t30470 unm_t31296 unm_t31367 unm_t31368 unm_t31370 unm_t31371 unm_t31445 unm_t31448 unm_t31449 unm_t31530 unm_t31531
unm_t31532 unm_t31559 wnt9b wwtr1 ybx1 ythdc2 zar1
